Organism: Sus scrofa
Source: Gene Ontology annotations
Aspect: molecular function
Evidence codes: IBA biological aspect of ancestor; IEA electronic annotation; ISS sequence or structural similarity

Genes annotated directly (3):
- NOS1: enables, IEA; IBA
- NOS2: enables, IEA; ISS; IBA
- NOS3: enables, IEA; ISS; IBA

GO term: nitric-oxide synthase activity
Catalysis of the reaction: L-arginine + n NADPH + n H+ + m O2 = citrulline + nitric oxide + n NADP+.
Identifier: GO:0004517
Synonyms: nitric oxide synthase activity
Parent terms: is a oxidoreductase activity, acting on paired donors, with incorporation or reduction of molecular oxygen, NAD(P)H as one donor, and incorporation of one atom of oxygen
